Organism: Homo sapiens
Source: Harmonizome dataset DisGeNET Gene-Disease Associations
Set type: disease
Association: gene-disease associations curated from genetic association studies
Measurement: genetic association by data aggregation from genome-wide association and other genetic association studies

Genes (8):
- AMH (anti-Mullerian hormone)
- AMHR2 (anti-Mullerian hormone receptor type 2)
- CLK1 (CDC like kinase 1)
- CLK2 (CDC like kinase 2)
- IGF1 (insulin like growth factor 1)
- NR5A1 (nuclear receptor subfamily 5 group A member 1)
- QRSL1 (glutaminyl-tRNA amidotransferase subunit QRSL1)
- SHANK3 (SH3 and multiple ankyrin repeat domains 3)

Gene set: Persistent Mullerian Duct Syndrome
A pseudohermaphroditism that is characterized by the persistence of Mullerian duct derivatives (i.e. uterus, cervix, fallopian tubes and upper two thirds of vagina) in a phenotypically and karyotypically male. (Human Disease Ontology, DOID_0050791)
Link: https://www.disgenet.org/browser/0/1/0/C1849930
